# GO0007412 axon target recognition

Organism: Mus musculus
Source: miEAA, miRWalk GO mature

microRNAs (12):
mmu-let-7d-5p, mmu-miR-30d-5p, mmu-miR-124-3p, mmu-miR-758-3p, mmu-miR-362-5p, mmu-miR-34b-5p, mmu-miR-381-3p, mmu-miR-340-5p, mmu-miR-495-3p, mmu-miR-206-3p, mmu-miR-15a-5p, mmu-miR-30a-5p
